Organism: Mus musculus
Source: Gene Ontology annotations
Aspect: biological process
Evidence codes: IBA biological aspect of ancestor; IEA electronic annotation; ISO sequence orthology

Genes annotated directly (2):
- Aanat (arylalkylamine N-acetyltransferase): involved in, IBA; ISO; IEA
- Nmu (neuromedin U): involved in, IEA

Further genes annotated to more specific terms (27):
Ppp1ca Rbm4 Nr2f6 Sik1 Npy Id2 Opn4 Cry2 Per2 Fbxl21 Atoh7 Rbm4b Ppp1cc Usp2 Fbxl3 Crtc1 Mta1 Per1 Opn5 Trp53 Pml Bhlhe40 Ppp1cb Cry1 Per3
Pde6b Agrp

GO term: photoperiodism
Any process that results in a change in state or activity of an organism (in terms of movement, secretion, enzyme production, gene expression, etc.) as a result of detection of, or exposure to, a period of light or dark of a given length, measured relative to a particular duration known as the 'critical day length'. The critical day length varies between species.
Identifier: GO:0009648
Synonyms: response to day length; response to night length; response to photoperiod
Parent terms: is a response to light stimulus
Child terms with annotated genes: entrainment of circadian clock by photoperiod (25); long-day photoperiodism (1); short-day photoperiodism (1)
